cerebellar granular layer structural organization
Bos taurus, Gene Ontology annotations

The process that contributes to the act of creating the structural organization of the cerebellar granule layer. This process pertains to the physical shaping of a rudimentary structure. The granular layer is the innermost layer of the cerebellar cortex. This layer contains densely packed small neurons, mostly granule cells. Some Golgi cells are found at the outer border. Granule neurons send parallel fibers to the upper molecular layer, where they synapse with Purkinje cell dendrites. Mossy fibers from the pontine nuclei in the white matter synapse with granule cell axons, Golgi cell axons and unipolar brush interneuron axons at cerebellar glomeruli in the granule cell layer.

Identifier: GO:0021685
Synonyms: cerebellar granular layer structural organisation
Parent terms: is a anatomical structure arrangement; part of cerebellar granular layer morphogenesis; part of cerebellar cortex structural organization
Aspect: biological process
Evidence codes: IEA electronic annotation

Genes annotated directly (1):
- KIF14 (kinesin family member 14): involved in, IEA
